# ZNF703 (zinc finger protein 703)

Organism: Homo sapiens
Source: ChEA3 tissue library, skin
Content: genes co-expressed with the factor in samples of this tissue

Co-expressed genes (300):
ZNF768, POU4F1, HEY1, CSNK1E, BARHL2, LBX1, ZNF503, NKX2-5, RHOXF1P3, CDX2, HMX1, E2F6P4, MNX1, HOXD13, AMOT, CRYGD, RADX, GDI1, RP6-24A23.6, RPS2, PRDM13, SPDYC, H1-0, FOXRED2, EMD,
PDX1, HES4, PRR14, HOXB9, FAM50A, IRS4, ATF4, MAZ, CIMAP1D, SHISA8, RNF40, FOXC1, TBC1D10B, CDC42EP1, MST1, UTS2R, CDK16, NKX3-2, GATA4, RP11-345F18.1, ALKAL1, MST1P2, ZNF777, GBX1, SNRNP70,
TMUB1, NKX2-3, PRCC, ARF1, CDT1, RASGEF1C, SESN2, RPRM, HAND1, PDIA2, C1orf35, PYGO2, CBY2, ATP6AP1, FBRS, NUP62CL, SMIM45, ADAMTS13, ATP6V0E2, CSNK1D, PYCR2, DEAF1, SZRD1, EXO1, SPINK2,
RNF187, DHFR, CYP4F32P, GSC, IRF2BP1, IGLVIVOR22-1, SEPHS2, RPS4X, PPP4C, RHOXF1P1, CALM3, NFKBIL1, FUZ, BCOR, AC254560.1, TAB1, BTBD2, WDTC1, MBD3, CALY, CDIPT, CDC25A, SGSM3, TAS2R2, HOXA5,
LRFN1, GGT7, BRD2, CIZ1, H1-10, PRKCSH, GSK3A, NTMT2, C1QL4, SCAF1, ESX1, PRRC2A, PPP1R8, PDXP, ZNF853, VARS2, MDK, SCAMP4, DUS1L, ABCC8, RAC3, KHSRP, P2RX2, SAMD4B, PABPN1,
TBC1D9B, RPL39, MRPL37, USP1, TRMT2A, CHERP, CTDNEP1, ENTREP3, WDR6, TELO2, GPC5, MTA1, YARS1, TMEM259, HOXC4, SETD1A, REPIN1, FAM3A, TRABD, OGFR, ZNF282, CLEC4F, GRK6, PRKACA, CDC7,
SH2B1, GNAS, TAOK2, RPL29, ARHGDIA, ISYNA1, SF3A2, RXRB, CYB5R3, C19orf81, INO80E, HNRNPUL1, GNB2, MAML1, CRTC2, LMF2, PFKL, DVL2, AGAP3, MIEF1, FKBP8, ZNF865, RP11-2C24.9, HDAC10, VAMP2,
ASB12, RFNG, HIRIP3, MEN1, BCORL1, PIK3R2, MGAT4B, STK25, HMGN1, ADCK2, RBM15B, SBF1, PRRT4, EEF2, SOX12, NUMBL, CNOT3, SF3A1, EEF1G, TSC22D4, GRINA, STRN4, TBKBP1, COQ8A, MAP2K2,
TMEM184B, RBBP7, GPR27, NAA10, RABL6, ZCCHC12, RPS9, KCTD17, RIPPLY2, CSPG5, RP13-346H10.2, MAPK3, ADAT3, NLGN2, SKI, RP11-216L13.17, ATP6V0C, TMEM121, REXO1, CCDC97, MLLT1, ERFE, INPP5J, SLAIN1, PNCK,
RNPEPL1, LRP3, B4GAT1, PPP6R2, RAB11B, PHGDH, RP11-577H5.5, PIGQ, NT5C3B, ZC3H3, HDAC1, CEBPG, ANP32B, USP21, GSTM3P1, PARP1, SLC4A2, SIX2, FHIP1B, ANAPC2, TP53I13, HOXB8, MAPK7, USF2, SELENON,
PNPLA2, PKN1, FASTK, ZNF592, OTUD5, DYRK1B, BAG6, FGF17, APH1A, KCNJ8, CD2BP2, INPPL1, CD81, LONP1, SLC25A23, WIZ, ZNF358, ATXN2L, GNA11, PCBP2, PBX2, SIX5, SF1, PCBP1, RELA,
TAFAZZIN, BP-2171C21.4, KDM5C, HELT, AGBL5, TSC22D3, PAN2, NOXA1, HSF1, ZNF428, PPP1R9B, ADRA2C, KRTAP19-1, MAP2K7, EMX1, UBE2J2, TAF5L, SOWAHA, EMC10, FZR1, KRABD3, PNMA6A, CTB-50L17.10, DAPK3, PSKH1
